# AVPI1

Organism: Homo sapiens
Source: miEAA, miRTarBase mature

microRNAs (4):
- hsa-miR-5692a
- hsa-miR-148b-3p
- hsa-miR-3163
- hsa-miR-95-5p
